AFF1
Homo sapiens, miEAA, TransmiR Transcription factors precursor

microRNAs (18):
- hsa-mir-10396a
- hsa-mir-12136
- hsa-mir-128-2
- hsa-mir-1284
- hsa-mir-1296
- hsa-mir-15b
- hsa-mir-16-2
- hsa-mir-3128
- hsa-mir-3648-2
- hsa-mir-3665
- hsa-mir-4485
- hsa-mir-548aa-2
- hsa-mir-548aq
- hsa-mir-548d-2
- hsa-mir-5690
- hsa-mir-613
- hsa-mir-620
- hsa-mir-6502
